Organism: Homo sapiens
Source: DISEASES (Jensen lab), knowledge channel; confidence from 1 to 5

Genes annotated directly: confidence 4, UniProtKB-KW (257):
AARS1 ABCA2 ACTL6B ADAM22 ADRA2B ADSL AFG2A AFG2B AGO1 ALG14 AP2M1 AP3B2 ARFGEF1 ARHGEF9 ARV1 ASAH1 ATIC ATN1 ATP1A1 ATP2A2 ATP6AP2 ATP6V0A1 ATP6V0C ATP6V1A BCKDK
CACNA1B CACNA1C CACNA1D CACNA1E CACNA2D1 CACNA2D2 CAD CASR CCDC88A CDK19 CELF2 CERS1 CHD5 CHKA CILK1 CLCN3 CLN5 CLN8 CLPB CNNM2 CNPY3 CNTN2 CNTNAP2 CPA6 CPLX1
CPSF3 CRELD1 CSNK2B CUL3 CUX2 CYFIP2 DALRD3 DCX DEAF1 DENND5A DHDDS DIAPH1 DLL1 DMXL2 DOCK7 EEF1A2 EIF2S3 EML1 EXOC7 EXOC8 EXT2 FAR1 FBXO28 FGF12 FGF13
FLVCR1 FRRS1L FZR1 GABBR2 GABRA2 GABRA3 GABRA5 GABRB2 GAD1 GAL GLS GLUL GNAI1 GNAO1 GON7 GOSR2 GOT2 GRIA2 GRIK2 GRIN1 GRIN2A GRIN2B GRIN2D GRM7 GUF1
HCN2 HCN4 HDAC4 HID1 HNRNPU HTRA2 IER3IP1 IRF2BPL KCNA2 KCNC1 KCNC2 KCND2 KCNH1 KCNH5 KCNJ10 KCNK4 KCNMA1 KCNT2 KCTD7 KIF5A LAGE3 LMNB2 LNPK MARCHF6 MAST3
MDH2 MED11 MEF2C MT-ND1 MTHFS MTOR NACC1 NAGA NAPB NARS1 NBEA NCDN NECAP1 NEUROD2 NRROS NSF NSRP1 NTRK2 NUP107 NUP133 OSGEP OTUD6B OXR1 P4HTM PACS2
PAK1 PARS2 PCDH12 PCDH19 PHF21A PHF6 PI4K2A PIGB PIGF PIGH PIGK PIGN PIGP PIGQ PIGS PIGT PIGU PLPBP PNPO POLG PPFIBP1 PPP3CA PRDM8 PRICKLE2 PTPN23
PUM1 RAPGEF2 RBMX RHOBTB2 RNF13 RNF2 ROGDI RORA RORB RTN4IP1 SAMD12 SARS1 SCAF4 SCN3A SEMA6B SEPSECS SETD1A SETD1B SIK1 SLC13A5 SLC1A2 SLC1A4 SLC2A1 SLC31A1 SLC32A1
SLC35A2 SLC35A3 SLC38A3 SLC45A1 SLC6A1 SLC7A6OS SLC9A6 SNF8 SNIP1 SPTAN1 SRPX2 ST3GAL3 ST3GAL5 SUOX SV2A SYN1 SYNJ1 SZT2 TCF4 TCP1 THAP11 TIAM1 TIMM50 TMEM222 TNRC6A
TP53RK TPP1 TPRKB TRAK1 TRAPPC10 TRAPPC2L TRAPPC6B TRPM3 TSC1 TSC2 TUBGCP2 UBA5 UFSP2 UGDH UGP2 USP25 USP7 VARS1 VPS13A VPS50 VPS53 WASF1 WDR4 WDR45B WDR73
YEATS2 YIPF5 YRDC YWHAG ZEB2 ZNF526 ZNHIT3

Genes annotated directly: confidence 5, MedlinePlus | confidence 4, UniProtKB-KW (56):
- ALDH7A1 (aldehyde dehydrogenase 7 family member A1)
- ALG13 (ALG13 UDP-N-acetylglucosaminyltransferase subunit)
- ARX (aristaless related homeobox)
- ATP1A2 (ATPase Na+/K+ transporting subunit alpha 2)
- ATP1A3 (ATPase Na+/K+ transporting subunit alpha 3)
- BRAT1 (BRCA1 associated ATM activator 1)
- CACNA1A (calcium voltage-gated channel subunit alpha1 A)
- CACNA1H (calcium voltage-gated channel subunit alpha1 H)
- CACNB4 (calcium voltage-gated channel auxiliary subunit beta 4)
- CDKL5 (cyclin dependent kinase like 5)
- CHD2 (chromodomain helicase DNA binding protein 2)
- CHRNA2 (cholinergic receptor nicotinic alpha 2 subunit)
- CHRNA4 (cholinergic receptor nicotinic alpha 4 subunit)
- CHRNB2 (cholinergic receptor nicotinic beta 2 subunit)
- CLCN2 (chloride voltage-gated channel 2)
- CSTB (cystatin B)
- DEPDC5 (DEP domain containing 5, GATOR1 subcomplex subunit)
- DNM1 (dynamin 1)
- EFHC1 (EF-hand domain containing 1)
- EPM2A (EPM2A glucan phosphatase, laforin)
- GABRA1 (gamma-aminobutyric acid type A receptor subunit alpha1)
- GABRB1 (gamma-aminobutyric acid type A receptor subunit beta1)
- GABRB3 (gamma-aminobutyric acid type A receptor subunit beta3)
- GABRD (gamma-aminobutyric acid type A receptor subunit delta)
- GABRG2 (gamma-aminobutyric acid type A receptor subunit gamma2)
- HCN1 (hyperpolarization activated cyclic nucleotide gated potassium channel 1)
- ITPA (inosine triphosphatase)
- KCNB1 (potassium voltage-gated channel subfamily B member 1)
- KCNQ2 (potassium voltage-gated channel subfamily Q member 2)
- KCNQ3 (potassium voltage-gated channel subfamily Q member 3)
- KCNT1 (potassium sodium-activated channel subfamily T member 1)
- LGI1 (leucine rich glioma inactivated 1)
- NHLRC1 (NHL repeat containing E3 ubiquitin protein ligase 1)
- NPRL2 (NPR2 like, GATOR1 complex subunit)
- NPRL3 (NPR3 like, GATOR1 complex subunit)
- PHACTR1 (phosphatase and actin regulator 1)
- PIGA (phosphatidylinositol glycan anchor biosynthesis class A)
- PLCB1 (phospholipase C beta 1)
- PNKP (polynucleotide kinase 3'-phosphatase)
- PRICKLE1 (prickle planar cell polarity protein 1)
- PRRT2 (proline rich transmembrane protein 2)
- QARS1 (glutaminyl-tRNA synthetase 1)
- RELN (reelin)
- SCARB2 (scavenger receptor class B member 2)
- SCN1A (sodium voltage-gated channel alpha subunit 1)
- SCN1B (sodium voltage-gated channel beta subunit 1)
- SCN2A (sodium voltage-gated channel alpha subunit 2)
- SCN8A (sodium voltage-gated channel alpha subunit 8)
- SCN9A (sodium voltage-gated channel alpha subunit 9)
- SLC12A5 (solute carrier family 12 member 5)
- SLC25A22 (solute carrier family 25 member 22)
- SMC1A (structural maintenance of chromosomes 1A)
- STX1B (syntaxin 1B)
- STXBP1 (syntaxin binding protein 1)
- TBC1D24 (TBC1 domain family member 24)
- WWOX (WW domain containing oxidoreductase)

Genes annotated directly: confidence 5, MedlinePlus (32):
ASTN2, NRP1, HLA-DQA1, SUGCT, TNFRSF1B, CFDP1, HLA-DQB1, YAP1, JRK, MPPED2, HLA-DRB1, IRAG1, IGSF9B, HPSE2, CABP4, KARS1, SLC24A3, FOXG1, CARF, MICAL1, RNF213, CPT1B, CHKB, MEF2D, P2RY11,
PRDM16, KCNK5, ALG3, PLCE1, TNF, AIMP1, CRH

Term: ICD10:G4
